Pyrococcus furiosus DSM 3638: curated Gene Ontology annotations
Source: UniProt-GOA
Evidence codes: EXP inferred from experiment; IC inferred by curator; IDA direct assay; IMP mutant phenotype; IPI physical interaction; ISS sequence or structural similarity

Holliday junction resolvase complex (cellular component, GO:0048476)
- hjc (Crossover junction endodeoxyribonuclease Hjc): part of, IMP PMID:11286886

[Ni-Fe] hydrogenase complex (cellular component, GO:0044569)
- hydA (Sulfhydrogenase 1 subunit alpha): part of, IDA PMID:10439073

cytoplasm (cellular component, GO:0005737)
- nadB (L-aspartate oxidase): located in, ISS
- acdAI (Acetate--CoA ligase [ADP-forming] I subunit alpha): located in, EXP PMID:9119024
- glnA (Glutamine synthetase): located in, ISS
- nsr (NAD(P)H sulfur oxidoreductase (CoA-dependent)): located in, EXP PMID:17449625
- trm14 (tRNA (guanine(6)-N2)-methyltransferase): located in, EXP PMID:22102250
- wor5 (Aliphatic sulfonate oxidoreductase, WOR-like subunit): located in, EXP PMID:36269456
- PF1479 (Aliphatic sulfonate oxidoreductase, polyferredoxin-like subunit): located in, EXP PMID:36269456
- PF1197 (NAD(P)H:rubredoxin oxidoreductase): located in, EXP PMID:10464233; located in, EXP PMID:11398485
- acdBI (Acetate--CoA ligase [ADP-forming] I subunit beta): located in, EXP PMID:9119024

encapsulin nanocompartment (cellular component, GO:0140737)
- enc (Ferritin-like-encapsulin shell fusion protein): located in, EXP PMID:16091594; located in, EXP PMID:17397865
- PF1875 (Putative type 4B encapsulin shell protein PF1875): located in, IDA PMID:16091594

ferredoxin hydrogenase complex (cellular component, GO:0009375)
- mbhL (Membrane-bound hydrogenase subunit alpha): part of, IDA PMID:12792025
- mbhJ (Probable membrane-bound hydrogenase subunit mbhJ): part of, IDA PMID:12792025
- mbhK (Membrane-bound hydrogenase subunit beta): part of, IDA PMID:12792025

plasma membrane (cellular component, GO:0005886)
- PF0058 (Dolichol-phosphate mannosyltransferase): located in, IC PMID:28743912
- aglB1 (Dolichyl-phosphooligosaccharide-protein glycotransferase 1): located in, ISS
- aglB2 (Dolichyl-phosphooligosaccharide-protein glycotransferase 2): located in, ISS

proteasome core complex, alpha-subunit complex (cellular component, GO:0019773)
- psmA (Proteasome subunit alpha): part of, ISS

proteasome core complex, beta-subunit complex (cellular component, GO:0019774)
- psmB2 (Proteasome subunit beta 2): part of, ISS

2-iminobutanoate deaminase activity (molecular function, GO:0120242)
- ridA (2-iminobutanoate/2-iminopropanoate deaminase): enables, IDA PMID:22094463

3'-5' DNA helicase activity (molecular function, GO:0043138)
- herA (DNA double-strand break repair helicase HerA): enables, ISS
- hel308 (ATP-dependent DNA helicase Hel308): enables, IDA PMID:16436047

3'-5' exonuclease activity (molecular function, GO:0008408)
- mre11 (DNA double-strand break repair protein Mre11): enables, IDA PMID:18854158

5'-3' DNA helicase activity (molecular function, GO:0043139)
- herA: enables, EXP PMID:18957200

ADP-specific glucokinase activity (molecular function, GO:0043843)
- glkA (ADP-dependent glucose/glucosamine kinase): enables, EXP PMID:11098152; enables, EXP PMID:8530474

ATP binding (molecular function, GO:0005524)
- galK (Galactokinase): enables, IDA PMID:15003454

ATP hydrolysis activity (molecular function, GO:0016887)
- herA: enables, EXP PMID:18957200; enables, ISS
- hel308: enables, EXP PMID:16436047

CoA-disulfide reductase (NADPH) activity (molecular function, GO:0050451)
- nsr: enables, EXP PMID:15720393; enables, EXP PMID:17449625

DNA end binding (molecular function, GO:0045027)
- mre11: enables, IDA PMID:18854158

DNA endonuclease activity (molecular function, GO:0004520)
- mre11: enables, IMP PMID:23080121
- ago (Protein argonaute): enables, IDA PMID:25925567

DNA ligase (ATP) activity (molecular function, GO:0003910)
- lig (DNA ligase): enables, EXP PMID:16820169

L-aspartate oxidase activity (molecular function, GO:0008734)
- nadB: enables, ISS

L-threonine 3-dehydrogenase activity (molecular function, GO:0008743)
- tdh (L-threonine 3-dehydrogenase): enables, IDA PMID:16817900

NAD+ binding (molecular function, GO:0070403)
- tdh: enables, IDA PMID:16817900

RNA 2',3'-cyclic 3'-phosphodiesterase activity (molecular function, GO:0008664)
- PF0027 (RNA 2',3'-cyclic phosphodiesterase): enables, EXP PMID:19155324

RNA ligase (GTP) activity (molecular function, GO:0170057)
- rtcB (tRNA-splicing ligase RtcB): enables, ISS

Y-form DNA binding (molecular function, GO:0000403)
- mre11: enables, IDA PMID:18854158

acetate-CoA ligase (ADP-forming) activity (molecular function, GO:0043758)
- acdAII (Acetate--CoA ligase [ADP-forming] II subunit alpha): enables, EXP PMID:8830684
- acdAI: enables, EXP PMID:10482538; enables, EXP PMID:9119024; enables, EXP PMID:8830684
- acdBII (Acetate--CoA ligase [ADP-forming] II subunit beta): enables, EXP PMID:8830684
- acdBI: enables, EXP PMID:10482538; enables, EXP PMID:9119024; enables, EXP PMID:8830684

agmatine aminopropyltransferase activity (molecular function, GO:0043919)
- speE (Polyamine aminopropyltransferase): enables, IDA PMID:17545282

aldehyde ferredoxin oxidoreductase activity (molecular function, GO:0033726)
- aor (Tungsten-containing aldehyde ferredoxin oxidoreductase): enables, EXP PMID:8390467; enables, EXP PMID:1907273

amino acid binding (molecular function, GO:0016597)
- tdh: enables, IDA PMID:16817900

asparaginase activity (molecular function, GO:0004067)
- PF0142 (Plant-type L-asparaginase): enables, ISS
- PF2047 (L-asparaginase): enables, EXP PMID:20370616; enables, EXP PMID:22166247

cadaverine aminopropyltransferase activity (molecular function, GO:0043918)
- speE: enables, IDA PMID:17545282

cobalt ion binding (molecular function, GO:0050897)
- PF0456 (Thermostable carboxypeptidase 1): enables, IDA PMID:10595552

dolichyl-phosphate beta-D-mannosyltransferase activity (molecular function, GO:0004582)
- PF0058: enables, IDA PMID:28743912

electron transfer activity (molecular function, GO:0009055)
- gor (Glyceraldehyde-3-phosphate:ferredoxin oxidoreductase): enables, IDA PMID:7721730

endonuclease activity (molecular function, GO:0004519)
- mre11: enables, IDA PMID:18854158

ferredoxin hydrogenase activity (molecular function, GO:0008901)
- mbhL: enables, IDA PMID:12792025
- mbhJ: enables, IDA PMID:12792025
- mbhK: enables, IDA PMID:12792025

ferroxidase activity (molecular function, GO:0004322)
- enc: enables, EXP PMID:30837306

fructose 1,6-bisphosphate 1-phosphatase activity (molecular function, GO:0042132)
- fbpA (Fructose-1,6-bisphosphatase): enables, EXP PMID:12029059

galactokinase activity (molecular function, GO:0004335)
- galK: enables, IDA PMID:11978175

galactose binding (molecular function, GO:0005534)
- galK: enables, IDA PMID:15003454

glutamine synthetase activity (molecular function, GO:0004356)
- glnA: enables, ISS

glyceraldehyde-3-phosphate dehydrogenase (NAD+) (phosphorylating) activity (molecular function, GO:0004365)
- gap (Glyceraldehyde-3-phosphate dehydrogenase): enables, ISS

glyceraldehyde-3-phosphate dehydrogenase (NADP+) (phosphorylating) activity (molecular function, GO:0047100)
- gap: enables, ISS

glyceraldehyde-3-phosphate dehydrogenase (ferredoxin) activity (molecular function, GO:0043797)
- gor: enables, EXP PMID:11265456; enables, IDA PMID:7721730; enables, IDA PMID:9774434

glycerol kinase activity (molecular function, GO:0004370)
- glpK (Glycerol kinase): enables, ISS

glycine-tRNA ligase activity (molecular function, GO:0004820)
- glyS (Glycine--tRNA ligase): enables, ISS

guanosine phosphorylase activity (molecular function, GO:0047975)
- PF0853 (6-oxopurine nucleoside phosphorylase): enables, EXP PMID:17419725

identical protein binding (molecular function, GO:0042802)
- mre11: enables, IPI with UniProtKB:Q8U1N9 PMID:18854158; enables, IPI with UniProtKB:Q8U1N9 PMID:21458667
- PF2015 (ATP-dependent RNA helicase, putative): enables, IPI with UniProtKB:Q8TZH8 PMID:15642269; enables, IPI with UniProtKB:Q8TZH8 PMID:16084390
- rad50 (DNA double-strand break repair Rad50 ATPase): enables, IPI with UniProtKB:P58301 PMID:21441914; enables, IPI with UniProtKB:P58301 PMID:24493214

magnesium ion binding (molecular function, GO:0000287)
- PF0058: enables, IDA PMID:28743912
- galK: enables, IDA PMID:15003454

manganese ion binding (molecular function, GO:0030145)
- PF0058: enables, IDA PMID:28743912
- mre11: enables, IDA PMID:18854158
- ago: enables, IDA PMID:15800637

metal ion binding (molecular function, GO:0046872)
- PF0058: enables, IDA PMID:28743912

metallocarboxypeptidase activity (molecular function, GO:0004181)
- PF0456: enables, IDA PMID:10595552

nickel cation binding (molecular function, GO:0016151)
- hydA: enables, IDA PMID:10439073

nucleotidyltransferase activity (molecular function, GO:0016779)
- PF1058 (Bifunctional IPC transferase and DIPP synthase): enables, IDA PMID:17526717

phosphotransferase activity, for other substituted phosphate groups (molecular function, GO:0016780)
- PF1058: enables, IDA PMID:17526717

protein binding (molecular function, GO:0005515)
- eif2b (Translation initiation factor 2 subunit beta): enables, IPI with UniProtKB:Q8U082 PMID:16924118
- cmr5 (CRISPR system Cmr subunit Cmr5): enables, IPI with UniProtKB:Q8U1S9 PMID:23370277
- PF0060 (Nop domain-containing protein): enables, IPI with UniProtKB:Q8U4M2 PMID:24121435
- secE (Protein translocase subunit SecE): enables, IPI with UniProtKB:Q8U019 PMID:20855604
- PF1842 (Segregation/condensation protein A): enables, IPI with UniProtKB:Q8TZY2 PMID:23353789
- mre11: enables, IPI with UniProtKB:P58301 PMID:21441914; enables, IPI with UniProtKB:P58301 PMID:24493214
- polB (DNA polymerase II small subunit): enables, IPI with UniProtKB:O73947 PMID:21245343
- cmr4 (CRISPR system Cmr endoribonuclease Cmr4): enables, IPI with UniProtKB:Q8U1T0 PMID:23370277
- spt5 (Transcription elongation factor Spt5): enables, IPI with UniProtKB:Q8U440 PMID:21187417
- cmr2 (CRISPR system Cmr subunit Cmr2): enables, IPI with UniProtKB:Q8U1S7 PMID:19945378; enables, IPI with UniProtKB:Q8U1S7 PMID:23395183
- eif2g (Translation initiation factor 2 subunit gamma): enables, IPI with UniProtKB:Q8U3I5 PMID:16924118
- flpA (Fibrillarin-like rRNA/tRNA 2'-O-methyltransferase): enables, IPI with UniProtKB:Q8U4M1 PMID:24121435
- pcn (DNA polymerase sliding clamp): enables, IPI with UniProtKB:P81412 PMID:21245343
- nop10 (Ribosome biogenesis protein Nop10): enables, IPI with UniProtKB:Q7LWY0 PMID:16943774; enables, IPI with UniProtKB:Q7LWY0 PMID:18059286; enables, IPI with UniProtKB:Q7LWY0 PMID:19478803
- cmr3 (CRISPR system Cmr subunit Cmr3): enables, IPI with UniProtKB:Q8U1S6 PMID:19945378; enables, IPI with UniProtKB:Q8U1S6 PMID:23395183
- smc (Chromosome partition protein Smc): enables, IPI with UniProtKB:Q8TZY3 PMID:23353789
- truB (Probable tRNA pseudouridine synthase B): enables, IPI with UniProtKB:Q8U1R4 PMID:16943774; enables, IPI with UniProtKB:Q8U1R4 PMID:18059286; enables, IPI with UniProtKB:Q8U1R4 PMID:19478803
- spt4 (Transcription elongation factor Spt4): enables, IPI with UniProtKB:Q8TZK1 PMID:21187417
- rad50: enables, IPI with UniProtKB:Q8U1N9 PMID:21441914; enables, IPI with UniProtKB:Q8U1N9 PMID:24493214
- secY (Protein translocase subunit SecY): enables, IPI with UniProtKB:Q8TZK2 PMID:20855604

protein deglycase activity (molecular function, GO:0036524)
- pfpI (Deglycase PfpI): enables, ISS

protein dimerization activity (molecular function, GO:0046983)
- glyS: enables, ISS

pseudouridine synthase activity (molecular function, GO:0009982)
- pus10 (tRNA pseudouridine synthase Pus10): enables, IDA PMID:18952823

purine-nucleoside phosphorylase activity (molecular function, GO:0004731)
- PF0853: enables, EXP PMID:21683167; enables, EXP PMID:17419725

quinolinate synthetase A activity (molecular function, GO:0008987)
- nadA (Quinolinate synthase): enables, EXP PMID:23999292

rRNA (uridine-C5-)-methyltransferase activity (molecular function, GO:0070041)
- PF0827 (23S rRNA (uracil(747)-C(5))-methyltransferase): enables, ISS

rubredoxin-NAD+ reductase activity (molecular function, GO:0015044)
- PF1197: enables, EXP PMID:15746356; enables, EXP PMID:10464233; enables, EXP PMID:11398485

rubredoxin-NADP+ reductase activity (molecular function, GO:0015046)
- PF1197: enables, EXP PMID:15746356; enables, EXP PMID:11398485; enables, EXP PMID:10464233

spermidine synthase activity (molecular function, GO:0004766)
- speE: enables, IDA PMID:17545282

sym-norspermidine synthase activity (molecular function, GO:0050314)
- speE: enables, IDA PMID:17545282

tRNA (guanine(10)-N2)-methyltransferase activity (molecular function, GO:0160102)
- PF0400 (tRNA (guanine(10)-N(2))-dimethyltransferase): enables, ISS

tRNA (guanine(6)-N2)-methyltransferase activity (molecular function, GO:0160117)
- trm14: enables, EXP PMID:22362751; enables, EXP PMID:22337946

tRNA (uracil(54)-C5)-methyltransferase activity, S-adenosyl methionine-dependent (molecular function, GO:0030697)
- PF1172 (tRNA (uracil(54)-C(5))-methyltransferase): enables, ISS

thermospermine synthase activity (molecular function, GO:0010487)
- speE: enables, IDA PMID:17545282

DNA double-strand break processing (biological process, GO:0000729)
- mre11: involved in, IMP PMID:23080121

L-threonine metabolic process (biological process, GO:0006566)
- tdh: involved in, IDA PMID:16817900

clearance of foreign intracellular DNA (biological process, GO:0044355)
- ago: involved in, IMP PMID:25925567

dolichol phosphate mannose biosynthetic process (biological process, GO:0180047)
- PF0058: involved in, IDA PMID:28743912

double-strand break repair (biological process, GO:0006302)
- mre11: involved in, IDA PMID:18854158

galactose metabolic process (biological process, GO:0006012)
- galK: involved in, IDA PMID:11978175

glycerol metabolic process (biological process, GO:0006071)
- glpK: involved in, ISS

maintenance of CRISPR repeat elements (biological process, GO:0043571)
- cas6 (CRISPR-associated endoribonuclease Cas6): involved in, IDA PMID:19141480

polyamine biosynthetic process (biological process, GO:0006596)
- speE: involved in, IDA PMID:17545282

protein homotetramerization (biological process, GO:0051289)
- tdh: involved in, IDA PMID:16817900

proteolysis (biological process, GO:0006508)
- PF0456: involved in, IDA PMID:10595552

proton motive force-driven ATP synthesis (biological process, GO:0015986)
- mbhL: involved in, IDA PMID:12792025
- mbhJ: involved in, IDA PMID:12792025
- mbhK: involved in, IDA PMID:12792025

rRNA methylation (biological process, GO:0031167)
- PF0827: involved in, ISS

regulation of glycolytic process (biological process, GO:0006110)
- gor: involved in, IDA PMID:9774434

tRNA methylation (biological process, GO:0030488)
- PF1172: involved in, ISS

tRNA processing (biological process, GO:0008033)
- PF0400: involved in, ISS

tRNA pseudouridine synthesis (biological process, GO:0031119)
- pus10: involved in, IDA PMID:18952823
